Compound: SB 203186
Species: Homo sapiens
Database: DSigDB
Evidence: PubChem bioassay activity

Targets (3):
- CYP1A2 (cytochrome P450 family 1 subfamily A member 2)
- HTR4 (5-hydroxytryptamine receptor 4)
- CYP2C9 (cytochrome P450 family 2 subfamily C member 9): Potency 1.9953 uM
